Organism: Saccharomyces cerevisiae S288C
Source: Gene Ontology annotations
Aspect: cellular component
Evidence codes: IBA biological aspect of ancestor; IEA electronic annotation; IPI physical interaction

Genes annotated directly (5):
- VTC3: part of, IPI with VTC1 PMID:11823419; IPI PMID:36759618; IBA; IEA
- VTC2: part of, IPI with VTC1 PMID:11823419; IPI PMID:37066886; IBA; IEA
- VTC5 (Vtc5p): part of, IPI with VTC1 PMID:27587415; IPI with VTC2 PMID:27587415; IPI with VTC5 PMID:27587415; IPI with VTC4 PMID:27587415; 3 more
- VTC1 (Vtc1p): part of, IPI with VTC2 PMID:11823419; IPI with VTC4 PMID:11823419; IPI with VTC3 PMID:11823419; IPI PMID:36759618; 2 more
- VTC4 (Vtc4p): part of, IPI with VTC1 PMID:11823419; IPI PMID:36759618; IPI PMID:37066886; IBA; 1 more

GO term: vacuolar transporter chaperone complex
A protein complex that contains four related proteins that have been implicated in several membrane-related processes, such as sorting of H+-translocating ATPases, endocytosis, ER-Golgi trafficking, vacuole fusion, vacuolar polyphosphate homeostasis and the microautophagic scission of vesicles into the vacuolar lumen. The complex is enriched at the vacuolar membrane, but also found in other cellular compartments, including the ER and the cell periphery. In Saccharomyces, the subunits are Vtc1p, Vtc2p, Vtc3p and Vtc4p.
Identifier: GO:0033254
Synonyms: VTC complex
Parent terms: is a membrane protein complex; is a intracellular protein-containing complex
